Organism: Bos taurus
Source: Gene Ontology annotations
Aspect: cellular component
Evidence codes: IBA biological aspect of ancestor; IEA electronic annotation; ISS sequence or structural similarity

Genes annotated directly (3):
- MUL1 (mitochondrial E3 ubiquitin protein ligase 1): part of, IEA
- TRABD (TraB domain containing): part of, ISS
- TOMM6 (translocase of outer mitochondrial membrane 6): part of, IBA

GO term: TOM complex
A large mitochondrial outer membrane translocase complex that mediates transport of proteins into mitochondrial compartments. TOM transports beta-barrel precursors across the outer membrane and the sorting and assembly machinery (SAM complex) inserts them into the target membrane.
Identifier: GO:0140596
Synonyms: translocase of the outer mitochondrial membrane
Parent terms: is a mitochondrial outer membrane translocase complex
